optomotor response
Danio rerio, ZFIN single-gene phenotypes, by affected structure or process

Eye, head or whole body movements that help to compensate movements of the environment in order to stabilize its image on the retina. In the case of whole body movements, these motor actions may also stabilize a locomotor course in response to some disturbance. Examples include: the optokinetic reflex, which allows human eyes to follow objects in motion while the head remains stationary reflex; the optomotor responses of flying insects and swimming fish.

Identifier: GO:0071632
Parent terms: is a optokinetic behavior
Aspect: biological process

Genes whose perturbation gives this phenotype (38):
- dpysl2b (dihydropyrimidinase like 2b): (decreased process quality) AB + MO1-dpysl2b ZDB-PUB-210629-1
- unc119c (unc-119 lipid binding chaperone c): (decreased process quality) WT + MO3-unc119c ZDB-PUB-160417-12
- get1 (guided entry of tail-anchored proteins factor 1): (decreased occurrence) get1<hi1482Tg/hi1482Tg> ZDB-PUB-151125-15
- axin1 (axin 1): (disrupted) axin1<tm213/tm213> ZDB-PUB-190414-1
- foxd1 (forkhead box D1): (decreased process quality) foxd1<cbm22/cbm22> ZDB-PUB-221216-25
- celsr3 (cadherin, EGF LAG seven-pass G-type receptor 3): (arrested) celsr3<w65/w65> (AB) ZDB-PUB-110823-11; (arrested) celsr3<w65/+> + MO1-celsr3 (AB) ZDB-PUB-110823-11
- gdf6a (growth differentiation factor 6a): (decreased occurrence) gdf6a<s327/s327> ZDB-PUB-161129-1; (decreased process quality) gdf6a<s327/s327> ZDB-PUB-161129-1; (disrupted) gdf6a<s327/s327> ZDB-PUB-130124-9
- chn1 (chimerin 1): (decreased process quality) WT + MO1-chn1 ZDB-PUB-131119-12; (decreased process quality) AB + MO3-chn1 ZDB-PUB-210629-1; (decreased process quality) WT + MO3-chn1 ZDB-PUB-131119-12
- per1b (period circadian clock 1b): (disrupted) per1b<sus001Tg/sus001Tg> (AB) ZDB-PUB-171122-2
- sacs (sacsin molecular chaperone): (process quality) sacs<irc1/irc1> ZDB-PUB-250109-210
- psen1 (presenilin 1): (decreased process quality) WT + MO6-psen1 ZDB-PUB-170618-5
- rbp4l (retinol binding protein 4, like): (disrupted) WT + MO1-rbp4l ZDB-PUB-090921-8
- mak (male germ cell-associated kinase): (decreased process quality) mak<s351/s351>; oki072Tg ZDB-PUB-240530-15
- grk1b (G protein-coupled receptor kinase 1 b): (decreased occurrence) grk1b<nc201/nc201> ZDB-PUB-181030-6
- thrb (thyroid hormone receptor beta): (absent process) thrb<nds2/nds2> ZDB-PUB-200623-5
- atoh7 (atonal bHLH transcription factor 7): (decreased process quality) atoh7<th241/th241> ZDB-PUB-130710-29
- atp6v0e1 (ATPase H+ transporting V0 subunit e1): (decreased occurrence) atp6v0e1<ucd6/ucd6> ZDB-PUB-170914-3; (arrested) atp6v0e1<ucd6/ucd6> ZDB-PUB-170914-3
- rab28 (RAB28, member RAS oncogene family): (disrupted) rab28<ucd7/ucd7> (TU) ZDB-PUB-200422-52; (disrupted) rab28<ucd8/ucd8> (TU) ZDB-PUB-200422-52
- pdhb (pyruvate dehydrogenase E1 subunit beta): (arrested) pdhb<tp89/tp89> ZDB-PUB-100910-48
- arl3l2 (ADP ribosylation factor like GTPase 3, like 2): (decreased process quality) WT + MO3-arl3l2 ZDB-PUB-160417-12
- gja9a (gap junction protein alpha 9a): (decreased occurrence) gja9a<hu1795/hu1795> ZDB-PUB-110811-5
- vhl (von Hippel-Lindau tumor suppressor): (decreased occurrence) vhl<hu2117/hu2117>; y1Tg ZDB-PUB-190303-9
- wfs1b (Wolfram syndrome 1b (wolframin)): (decreased process quality) wfs1b<sa16422/sa16422> (AB) ZDB-PUB-220325-13
- vps41 (VPS41 subunit of HOPS complex): (process quality) WT + CRISPR1-vps41 ZDB-PUB-210326-10
- hes4 (hes family bHLH transcription factor 4): (decreased process quality) her9<uky2/uky2> ZDB-PUB-200711-8
- dio3b (iodothyronine deiodinase 3b): (decreased occurrence) WIK + MO1-dio3b ZDB-PUB-160124-2
- scn1lab (sodium channel, voltage-gated, type I like, alpha b): (disrupted) scn1lab<s552/s552> ZDB-PUB-100525-7; (disrupted) TL + MO1-scn1lab ZDB-PUB-100525-7
- grk7a (G protein-coupled receptor kinase 7a): (decreased occurrence) grk7a<nc200/nc200> ZDB-PUB-181030-6
- lhx2b (LIM homeobox 2b): (disrupted) lhx2b<tv42z/tv42z> ZDB-PUB-121220-30
- kif5aa (kinesin family member 5A, a): (arrested) kif5aa<ic3023/ic3023>; ic3025Tg; zf350Tg ZDB-PUB-150616-2; (arrested) kif5aa<ic3024/ic3024>; a4598Tg ZDB-PUB-150616-2; (arrested) kif5aa<ic3024/ic3024>; ic3025Tg; zf350Tg ZDB-PUB-150616-2; 1 more
- dscaml1 (DS cell adhesion molecule like 1): (disrupted) dscaml1<vt1/vt1> (AB/TL) ZDB-PUB-191108-5
- per2 (period circadian clock 2): (decreased occurrence) per2<sus002/sus002> ZDB-PUB-180330-4
- pcare1 (photoreceptor cilium actin regulator 1): (decreased process quality) pcare1<rmc100/rmc100> ZDB-PUB-180628-8
- pdzk1 (PDZ domain containing 1): (increased magnitude) pdzk1<uom2/uom2> ZDB-PUB-210323-12
- gucy2d (guanylate cyclase 2D, retinal): (arrested) gucy2d<s125/s125> ZDB-PUB-051207-7
- rbm24a (RNA binding motif protein 24a): (disrupted) WT + MO6-rbm24a ZDB-PUB-190414-1
- ush1c (Usher syndrome 1C): (disrupted) WT + MO1-ush1c ZDB-PUB-110719-25
- cyp20a1 (cytochrome P450 family 20 subfamily A member 1): (decreased occurrence) TL + MO1-cyp20a1 ZDB-PUB-160209-9; (decreased process quality) cyp20a1<wh61/wh61> (AB) ZDB-PUB-211216-7; (decreased process quality) cyp20a1<wh60/wh60> (AB) ZDB-PUB-211216-7
